Malignant neoplasm of mouth
Homo sapiens, DisGeNET, all sources

UMLS: C0153381
Class: Neoplastic Process

Score 0.3 or more (54):
- TP53 (tumor protein p53)
- CDKN2B-AS1 (CDKN2B and CDKN2A antisense cis and trans regulatory RNA 1)
- LAMC3 (laminin subunit gamma 3)
- GPN1 (GPN-loop GTPase 1)
- CLPTM1L (CLPTM1 like)
- ADH1B (alcohol dehydrogenase 1B (class I), beta polypeptide)
- CDKN2A (cyclin dependent kinase inhibitor 2A)
- PIK3CA (phosphatidylinositol-4,5-bisphosphate 3-kinase catalytic subunit alpha)
- PTGS2 (prostaglandin-endoperoxide synthase 2)
- MGMT (O-6-methylguanine-DNA methyltransferase)
- ADH1C (alcohol dehydrogenase 1C (class I), gamma polypeptide)
- DSPP (dentin sialophosphoprotein)
- HRAS (HRas proto-oncogene, GTPase)
- IL18 (interleukin 18)
- KRAS (KRas proto-oncogene, GTPase)
- CCL2 (C-C motif chemokine ligand 2)
- ICAM1 (intercellular adhesion molecule 1)
- ANXA1 (annexin A1)
- CRYAB (crystallin alpha B)
- HMGCS2 (3-hydroxy-3-methylglutaryl-CoA synthase 2)
- SOD2 (superoxide dismutase 2)
- NDRG1 (N-myc downstream regulated 1)
- ADH7 (alcohol dehydrogenase 7 (class IV), mu or sigma polypeptide)
- ANXA2 (annexin A2)
- ANXA5 (annexin A5)
- ATP7B (ATPase copper transporting beta)
- CYP1B1 (cytochrome P450 family 1 subfamily B member 1)
- ENO1 (enolase 1)
- FGA (fibrinogen alpha chain)
- GAPDH (glyceraldehyde-3-phosphate dehydrogenase)
- SFN (stratifin)
- HOXA5 (homeobox A5)
- HOXD10 (homeobox D10)
- HOXD11 (homeobox D11)
- HSPA8 (heat shock protein family A (Hsp70) member 8)
- HSPB1 (heat shock protein family B (small) member 1)
- KRT6B (keratin 6B)
- LGALS7 (galectin 7)
- MT1A (metallothionein 1A)
- PGAM1 (phosphoglycerate mutase 1)
- PPIA (peptidylprolyl isomerase A)
- PTK2 (protein tyrosine kinase 2)
- SERPINB3 (serpin family B member 3)
- TIAM1 (TIAM Rac1 associated GEF 1)
- TPI1 (triosephosphate isomerase 1)
- TSC1 (TSC complex subunit 1)
- TSC2 (TSC complex subunit 2)
- UMPS (uridine monophosphate synthetase)
- VDAC2 (voltage dependent anion channel 2)
- NAMPT (nicotinamide phosphoribosyltransferase)
- RACK1 (receptor for activated C kinase 1)
- SIRT3 (sirtuin 3)
- MRPL13 (mitochondrial ribosomal protein L13)
- PRTFDC1 (phosphoribosyl transferase domain containing 1)

Score 0.1 to 0.3 (15):
HLA-DQB1, CCND1, CYP1A1, EGFR, GSTM1, GSTT1, CXCL8, MMP2, TNF, VEGFA, XRCC1, HPGDS, TRIM5, FAM227B, NR2F2-AS1

Score below 0.1, mostly text-mined (687):
GSTP1, IL6, IL10, MMP9, MT-CO2, MTHFR, PIK3CB, PIK3CD, PIK3CG, BCL2, CYP2E1, CXCL12, MTCO2P12, H3P10, EGF, NAT2, HIF1A, IFI27, IL1B, SLCO6A1, GSTK1, ALDH1A1, CA9, CASP8, CD44,
CDH1, CTNNB1, ERBB2, MDM2, MMP1, PSMD9, XRCC3, CXCR4, ZNRD2, DCTN6, TMED7, DNAJB7, TICAM2, MIR21, TMED7-TICAM2, H3P23, AKT1, FAS, ATM, CDKN1A, CDKN1B, GSTM2, IL4, LCN2, MCL1,
OGG1, ABCB1, MAPK1, MAPK8, PTEN, SOX2, TERT, TP73, RECK, PDPN, SLC12A9, CIP2A, ARHGAP24, PARP1, FASLG, CASP3, CD36, CDK4, CTSB, ACE, EPHB2, ERCC2, EZH2, FAT1, MTOR,
GABPA, CXCL1, GSTM3, IL2, CD82, MMP7, MMP11, NFE2L2, NFKB1, NFKBIA, NOTCH1, PAX1, PLAUR, RARB, SLC2A1, TGFA, TGFB1, VDR, VIM, WT1, XRCC4, PPIG, KDM1A, MAU2, SIRT1,
TLR9, ZNF582, MIR146A, MIR31, AGER, CASP9, CAV1, RUNX3, CD68, CRP, CTLA4, DNMT3B, DPAGT1, EDNRB, CTTN, FGF3, FOXO1, FUT1, GRM5, MSH6, HMOX1, HOXA10, IFNG, IGF2, IGF2R,
JUN, KRT17, LEP, LEPR, LGALS1, FADS1, MET, MLH1, MMP3, MMP13, MSH2, NNMT, NPM1, SERPINE1, PCNA, SERPINB5, PLAU, PPARA, MAPK3, PTPN11, MOK, S100A2, SLPI, SMARCA4, SPP1,
STAT3, AURKA, TGFBR2, TIMP2, TIMP3, TRAF6, TWIST1, VEGFC, WNT1, XRCC2, ST8SIA4, CDK2AP1, TNFSF10, NRP1, SQSTM1, MBD2, MMP20, KLF4, ISG15, ANAPC10, KDM5B, HPSE, BTG3, FILIP1L, MMRN1,
TBC1D9, SMUG1, HBP1, SGSM3, CD274, WWOX, FBLIM1, AICDA, GRHL2, APOBEC3A, LTO1, MIR375, MIR494, ABO, ACTB, ADAR, ADM, ADORA2B, AGT, AHR, ALB, ALCAM, ALDH2, AKR1B1, ALOX5,
ANGPT1, APC, APEX1, BIRC5, APRT, AQP3, AR, ATP2A2, ATP6V1C1, AVP, BCL2L2, BCL3, BID, BMI1, BMP4, DST, BRAF, BSG, BST2, BUB1B, TSPO, DAGLA, DDR1, CALCR, CASP1,
CASP4, CASP7, CAT, CBS, CCND2, CCNG2, CCNH, CD247, CD14, CD80, CD86, CD40, CD40LG, CD47, CDK1, CDC20, FOXN3, CHI3L1, CCR5, LTB4R, COL4A3, COL10A1, COL11A2, KLF6, COX8A,
CP, CPB2, CPOX, MAPK14, CSF2, CSF3, CSNK1E, CTAG1B, CCN2, CTSL, CYBA, CYP1A2, CYP2A6, CYP2D6, CYP17A1, CYP24A1, CYP27B1, DAPK1, DCC, DCN, GADD45A, DDIT3, DDX3X, DEFB4A, SEPTIN1,
DPP4, DSC1, DSP, HBEGF, ECT2, ELAVL1, EP300, EPHX1, ERCC1, EYA4, ERCC4, ERCC6, ETS1, ETV4, ETV6, F2, F3, F5, FABP5, PTK2B, FAP, FHL1, FOXO3, FLT1, FN1,
FOS, FOSB, FRA11F, FUT2, FUT8, XRCC6, GALR1, GDF10, GLI2, GLS, GLUL, GNA12, GP1BA, CXCR3, GSR, GSTA1, GTF2H1, HAS2, HAS3, HBB, HDAC2, HDGF, HGF, HLA-DQA1, HLA-DQA2,
RBMXP1, HOXA@, HOXA9, HOXB5, HOXB7, HSF1, HSPA4, HSP90AA1, HSPD1, HSPG2, HTC2, TNC, IGFBP3, IKBKB, IL7, CXCR2, IL12B, INS, IRF6, JUNB, JUND, ANOS1, KDR, KIF11, KRT5,
KRT13, LASP1, LCP1, LGALS3, LGALS3BP, LIG4, LOXL2, LTA, LTB, CYP4F3, TACSTD2, MAD2L1, SMAD4, SMAD7, MCAM, MCC, MCM2, MDM4, MFAP1, CXCL9, MMP8, MMP10, MMP14, MRC1, MYO1B,
MSN, MT-CO1, MTNR1A, MUC1, MXI1, MYC, MYCL, NELL1, NFATC2, NGFR, NHS, NME4, NOS3, NOTCH3, OAS2, OAZ1, OPRM1, PAEP, PRDX1, PAK1, PCBP2, SERPINA5, PDCD1, PENK, SLC25A3,
PIM1, PIN1, PLA2G1B, PLG, PLK1, POLRMT, POU5F1, PPARG, PTPA, PPP2R5A, PRKAA1, PRKAA2, PRKAB1, PRKCA, PRKCB, MAP2K7, PSMD10, PTH, PTGS1, PTHLH, PTPRR, PTPRZ1, PTX3, RAB2A, RAD17,
RELA, ABCE1, ROS1, RPE65, RXRB, S100A1, S100A7, S100A9, S100B, CCL3, CCL4, CCL5, CCL18, SDC1, SIAH2, ST3GAL2, ST3GAL3, SMARCA1, SNTB1, SP1, SSR1, SSRP1, STAT5A, STAT5B, STATH,
STIM1, SYT1, ADAM17, TAFAZZIN, TCF7L2, TRBV20OR9-2, TERF2, TFRC, TGFBR1, THBD, THBS2, THOP1, TLR2, TLR3, TM7SF2, TMOD1, UMOD, NR1H2, UVRAG, VHL, EZR, VIP, TRPV1, WEE1, WNT11,
XBP1, XPA, XRCC5, YWHAZ, LEPQTL1, KMT2D, PABPN1, ANP32A, MIA, CHAF1B, AXIN1, AXIN2, CAVIN2, IFITM1, TNFSF11, TP63, ADAM9, TNFRSF6B, TNFRSF10B, PROM1, PER2, ARHGEF7, TAX1BP1, MTMR3, SOCS3,
RPL14, GPRC5A, SLC16A4, SLC16A3, EXO1, BUB3, MTA2, CD83, CD163, SLIT2, LONP1, COX5A, GDF15, TBPL1, BAG2, CXCL14, BCAR1, CLOCK, RIN1, KLK4, TRAM2, HDAC9, KMT2B, CHAF1A, PDCD7,
ACTR2, PSME3, AKR1A1, KLF2, SEMA3A, HAX1, CARM1, SEMA4D, SEMA3C, CIB1, AGR2, CXCL13, PDLIM5, POSTN, KHDRBS1, CELF1, TNFSF13B, STAG2, LILRB1, SMR3B, CKAP4, ESM1, PTP4A3, RASSF1, WIF1,
ANXA10, POLG2, RNF139, RRAS2, PHLDA1, DKK1, STAB1, JMJD6, DICER1, ANGPTL2, NUP62, SLC7A11, TMEFF2, KIF4A, PART1, ANKRD17, KLK13, SND1, BBC3, DKK3, RBMX, ANGPTL3, UBE2S, FOXP3, ASCC1,
GMNN, GAL, DCTN4, IGF2-AS, KRT76, IL23A, GDE1, MED15, PTRH2, TRIT1, TENT5C, PIWIL2, FBXW7, SAGE1, DDX60, DEPDC1B, CENPN, PBK, BEX4, RGMA, RAB25, GOPC, SMURF1, CEMIP, S100A14,
AHRR, INTS2, MTUS1, MMP25, GORASP1, WNK1, GGCT, LIN28A, LPCAT1, NANOG, PDCD1LG2, UNC93B1, MAP1LC3B, CDCA3, NUF2, RASSF5, ING5, MIEN1, DSCR8, WNT3A, N4BP2L1, SYT12, HTRA3, PRRT2, CTHRC1,
LRG1, C6orf141, ADAMTS14, SIRPA, IL23R, PLB1, CNTN4, GIMAP7, CTAG1A, RABL3, LIN28B, SMIM10L2A, FOXI2, MIRLET7C, MIRLET7D, MIR100, MIR10A, MIR122, MIR125A, MIR127, MIR134, MIR137, MIR145, MIR148A, MIR149,
MIR155, MIR184, MIR185, MIR203A, MIR205, MIR214, MIR223, MIR27A, MIR29A, MIR29C, MIR34A, MIR99A, UNC13C, BECN2, MIR148B, MIR196B, MIR31HG, MIR202, MIR499A, MIR486-1, MIR455, POU5F1P3, SMIM10L2B, POU5F1P4, LINC00273,
MIR596, MIR650, CCR2, HOTAIR, DEFB4B, MIR1246, MIR548H4, SOX21-AS1, MIR1269B, LOC102724560, TPTEP2-CSNK1E, H3P40
